microRNA set: GO0006412 translation
Species: Homo sapiens
Database: miEAA, miRWalk GO mature

microRNAs (204):
hsa-let-7a-5p, hsa-let-7b-5p, hsa-let-7c, hsa-let-7c-5p, hsa-let-7d-5p, hsa-let-7e-5p, hsa-let-7f-5p, hsa-let-7g-5p, hsa-let-7i-5p, hsa-miR-1-3p, hsa-miR-100-5p, hsa-miR-101-3p, hsa-miR-103a-3p, hsa-miR-106b-3p, hsa-miR-106b-5p, hsa-miR-107, hsa-miR-10a-5p, hsa-miR-10b-5p, hsa-miR-1180-3p, hsa-miR-122-5p, hsa-miR-1226-3p, hsa-miR-1227-3p, hsa-miR-1228-3p, hsa-miR-1229-3p, hsa-miR-1237-3p,
hsa-miR-124-3p, hsa-miR-1247-5p, hsa-miR-1250-5p, hsa-miR-125a-5p, hsa-miR-125b-5p, hsa-miR-1260b, hsa-miR-128-3p, hsa-miR-1293, hsa-miR-1295a, hsa-miR-1296-5p, hsa-miR-1301-3p, hsa-miR-1303, hsa-miR-1307-3p, hsa-miR-130b-3p, hsa-miR-130b-5p, hsa-miR-132-3p, hsa-miR-133a-3p, hsa-miR-139-5p, hsa-miR-140-3p, hsa-miR-141-3p, hsa-miR-142-3p, hsa-miR-143-3p, hsa-miR-145-5p, hsa-miR-148a-3p, hsa-miR-148b-3p,
hsa-miR-149-3p, hsa-miR-149-5p, hsa-miR-151a-3p, hsa-miR-155-5p, hsa-miR-15b-5p, hsa-miR-16-5p, hsa-miR-17-3p, hsa-miR-17-5p, hsa-miR-181a-5p, hsa-miR-181b-5p, hsa-miR-181d-5p, hsa-miR-182-3p, hsa-miR-182-5p, hsa-miR-183-5p, hsa-miR-185-5p, hsa-miR-186-5p, hsa-miR-18a-3p, hsa-miR-18a-5p, hsa-miR-191-5p, hsa-miR-1914-5p, hsa-miR-1915-5p, hsa-miR-192-5p, hsa-miR-193a-5p, hsa-miR-193b-3p, hsa-miR-193b-5p,
hsa-miR-195-5p, hsa-miR-196a-3p, hsa-miR-196a-5p, hsa-miR-196b-3p, hsa-miR-197-3p, hsa-miR-19b-3p, hsa-miR-204-5p, hsa-miR-20a-3p, hsa-miR-20a-5p, hsa-miR-21-5p, hsa-miR-215-5p, hsa-miR-218-5p, hsa-miR-22-3p, hsa-miR-22-5p, hsa-miR-221-3p, hsa-miR-221-5p, hsa-miR-222-3p, hsa-miR-23a-3p, hsa-miR-23b-3p, hsa-miR-23b-5p, hsa-miR-24-3p, hsa-miR-25-3p, hsa-miR-25-5p, hsa-miR-26a-5p, hsa-miR-26b-5p,
hsa-miR-27a-3p, hsa-miR-27b-3p, hsa-miR-296-3p, hsa-miR-29a-3p, hsa-miR-29b-3p, hsa-miR-301a-3p, hsa-miR-302a-3p, hsa-miR-302b-3p, hsa-miR-302c-3p, hsa-miR-302d-3p, hsa-miR-30a-3p, hsa-miR-30a-5p, hsa-miR-30b-5p, hsa-miR-30c-1-3p, hsa-miR-30c-5p, hsa-miR-30d-5p, hsa-miR-30e-3p, hsa-miR-30e-5p, hsa-miR-31-5p, hsa-miR-3176, hsa-miR-3177-3p, hsa-miR-3188, hsa-miR-32-5p, hsa-miR-3200-3p, hsa-miR-320a-3p,
hsa-miR-320b, hsa-miR-320c, hsa-miR-324-3p, hsa-miR-324-5p, hsa-miR-328-3p, hsa-miR-330-3p, hsa-miR-330-5p, hsa-miR-331-3p, hsa-miR-335-5p, hsa-miR-339-3p, hsa-miR-339-5p, hsa-miR-33a-5p, hsa-miR-33b-5p, hsa-miR-340-3p, hsa-miR-342-3p, hsa-miR-342-5p, hsa-miR-345-5p, hsa-miR-346, hsa-miR-34a-5p, hsa-miR-3605-3p, hsa-miR-361-3p, hsa-miR-361-5p, hsa-miR-3615, hsa-miR-3622a-3p, hsa-miR-363-3p,
hsa-miR-365a-3p, hsa-miR-374b-5p, hsa-miR-375-3p, hsa-miR-376a-3p, hsa-miR-378a-3p, hsa-miR-378a-5p, hsa-miR-378c, hsa-miR-3943, hsa-miR-421, hsa-miR-422a, hsa-miR-423-3p, hsa-miR-423-5p, hsa-miR-425-3p, hsa-miR-425-5p, hsa-miR-451a, hsa-miR-454-3p, hsa-miR-455-3p, hsa-miR-484, hsa-miR-497-5p, hsa-miR-501-5p, hsa-miR-502-3p, hsa-miR-503-5p, hsa-miR-504-5p, hsa-miR-505-3p, hsa-miR-505-5p,
hsa-miR-532-3p, hsa-miR-576-5p, hsa-miR-589-3p, hsa-miR-590-3p, hsa-miR-615-3p, hsa-miR-636, hsa-miR-652-3p, hsa-miR-671-5p, hsa-miR-7-5p, hsa-miR-744-5p, hsa-miR-760, hsa-miR-766-3p, hsa-miR-769-3p, hsa-miR-769-5p, hsa-miR-877-3p, hsa-miR-877-5p, hsa-miR-92a-1-5p, hsa-miR-92a-3p, hsa-miR-92b-3p, hsa-miR-93-3p, hsa-miR-93-5p, hsa-miR-935, hsa-miR-940, hsa-miR-941, hsa-miR-96-5p,
hsa-miR-98-5p, hsa-miR-99a-5p, hsa-miR-99b-3p, hsa-miR-99b-5p
